GO term: neural crest cell differentiation
Species: Mus musculus
Database: Gene Ontology annotations
Description: The process in which a relatively unspecialized cell acquires specialized features of a neural crest cell.
Identifier: GO:0014033
Parent terms: is a mesenchymal cell differentiation; is a stem cell differentiation
Child terms with annotated genes: neural crest cell development (71); neural crest cell fate commitment (5); cardiac neural crest cell differentiation involved in heart development (15)
Aspect: biological process
Evidence codes: IDA direct assay; IEA electronic annotation; IEP expression pattern; IGI genetic interaction; IMP mutant phenotype; ISO sequence orthology; ISS sequence or structural similarity

Genes annotated directly (12):
- Frzb (frizzled-related protein): involved in, IEP PMID:10654605
- Lrp6 (low density lipoprotein receptor-related protein 6): involved in, ISO
- Wnt10a (WNT family member 10A): acts upstream of or within, IDA PMID:17286598
- Ext1 (exostosin glycosyltransferase 1): acts upstream of or within, IMP (part of outflow tract morphogenesis; part of heart formation) PMID:26295701
- Mef2c (myocyte enhancer factor 2C): involved in, IMP PMID:21610032
- Otud5 (OTU domain containing 5): involved in, ISS; IEA; ISO
- Edn1 (endothelin 1): involved in, IMP (part of pharyngeal arch artery morphogenesis) PMID:23933587
- Fbxl17 (F-box and leucine-rich repeat protein 17): involved in, ISS
- Htr2b (5-hydroxytryptamine (serotonin) receptor 2B): involved in, IMP PMID:9165122
- Six1 (sine oculis-related homeobox 1): involved in, IGI with Ednra PMID:28455376
- Smad4 (SMAD family member 4): acts upstream of or within, IMP PMID:19793887
- Ednra (endothelin receptor type A): involved in, IMP PMID:19185569; IMP (part of pharyngeal arch artery morphogenesis) PMID:23933587; IGI with Six1 PMID:28455376

Further genes annotated to more specific terms (70):
- Acvr1 (activin A receptor, type 1)
- Aldh1a2 (aldehyde dehydrogenase family 1, subfamily A2)
- Ankrd11 (ankyrin repeat domain 11)
- Arb2a (ARB2 cotranscriptional regulator A)
- Bmpr1a (bone morphogenetic protein receptor, type 1A)
- Cdc42 (cell division cycle 42)
- Cdh2 (cadherin 2)
- Cfl1 (cofilin 1, non-muscle)
- Cited2 (Cbp/p300-interacting transactivator, with Glu/Asp-rich carboxy-terminal domain, 2)
- Coro1c (coronin, actin binding protein 1C)
- Cyp26a1 (cytochrome P450, family 26, subfamily a, polypeptide 1)
- Cyp26c1 (cytochrome P450, family 26, subfamily c, polypeptide 1)
- Dicer1 (dicer 1, ribonuclease type III)
- Edn3 (endothelin 3)
- Ednrb (endothelin receptor type B)
- Efnb1 (ephrin B1)
- Erbb4 (erb-b2 receptor tyrosine kinase 4)
- Fgf15 (fibroblast growth factor 15)
- Fn1 (fibronectin 1)
- Folr1 (folate receptor alpha)
- Foxc1 (forkhead box C1)
- Foxc2 (forkhead box C2)
- Gbx2 (gastrulation brain homeobox 2)
- Gdnf (glial cell line derived neurotrophic factor)
- Gfap (glial fibrillary acidic protein)
- Gsc (goosecoid homeobox)
- Hand2 (heart and neural crest derivatives expressed 2)
- Hes1 (hes family bHLH transcription factor 1)
- Hif1a (hypoxia inducible factor 1, alpha subunit)
- Isl1 (ISL1 transcription factor, LIM/homeodomain)
- Jag1 (jagged 1)
- Kbtbd8 (kelch repeat and BTB (POZ) domain containing 8)
- Kitl (kit ligand)
- Klhl12 (kelch-like 12)
- Lama5 (laminin, alpha 5)
- Mapk1 (mitogen-activated protein kinase 1)
- Mapk3 (mitogen-activated protein kinase 3)
- Mir452 (microRNA 452)
- Nolc1 (nucleolar and coiled-body phosphoprotein 1)
- Nrp1 (neuropilin 1)
- Nrp2 (neuropilin 2)
- Nrtn (neurturin)
- Ovol2 (ovo like zinc finger 2)
- Pax3 (paired box 3)
- Pax6 (paired box 6)
- Pdcd6 (programmed cell death 6)
- Pef1 (penta-EF hand domain containing 1)
- Phactr4 (phosphatase and actin regulator 4)
- Phox2b (paired-like homeobox 2b)
- Pitx2 (paired-like homeodomain transcription factor 2)
- Radil (Ras association and DIL domains)
- Rdh10 (retinol dehydrogenase 10 (all-trans))
- Ret (ret proto-oncogene)
- Sema3a (sema domain, immunoglobulin domain (Ig), short basic domain, secreted, (semaphorin) 3A)
- Sema3c (sema domain, immunoglobulin domain (Ig), short basic domain, secreted, (semaphorin) 3C)
- Sema3d (sema domain, immunoglobulin domain (Ig), short basic domain, secreted, (semaphorin) 3D)
- Sema3f (sema domain, immunoglobulin domain (Ig), short basic domain, secreted, (semaphorin) 3F)
- Sfrp1 (secreted frizzled-related protein 1)
- Shh (sonic hedgehog signaling molecule)
- Smo (smoothened, frizzled class receptor)
- Snai2 (snail family zinc finger 2)
- Sox10 (SRY (sex determining region Y)-box 10)
- Sox8 (SRY (sex determining region Y)-box 8)
- Sox9 (SRY (sex determining region Y)-box 9)
- Tapt1 (transmembrane anterior posterior transformation 1)
- Tbx1 (T-box 1)
- Tcof1 (treacle ribosome biogenesis factor 1)
- Tfap2a (transcription factor AP-2, alpha)
- Twist1 (twist basic helix-loop-helix transcription factor 1)
- Zeb2 (zinc finger E-box binding homeobox 2)
